GO term: cellular response to ionizing radiation
Species: Danio rerio
Database: Gene Ontology annotations
Description: Any process that results in a change in state or activity of a cell (in terms of movement, secretion, enzyme production, gene expression, etc.) as a result of a ionizing radiation stimulus. Ionizing radiation is radiation with sufficient energy to remove electrons from atoms and may arise from spontaneous decay of unstable isotopes, resulting in alpha and beta particles and gamma rays. Ionizing radiation also includes X-rays.
Identifier: GO:0071479
Synonyms: cellular response to ionising radiation; cellular response to ionizing radiation stimulus
Parent terms: is a response to ionizing radiation; is a cellular response to radiation
Child terms with annotated genes: cellular response to gamma radiation (3)
Aspect: biological process
Evidence codes: IBA biological aspect of ancestor; IEA electronic annotation; IGI genetic interaction; IMP mutant phenotype

Genes annotated directly (3):
- badb (BCL2 associated agonist of cell death b): acts upstream of or within, IGI with bbc3 PMID:24516599; IMP PMID:24516599
- rad9a (RAD9 checkpoint clamp component A): involved in, IBA
- rhno1 (RAD9-HUS1-RAD1 interacting nuclear orphan 1): involved in, IEA

Further genes annotated to more specific terms (3):
si:dkey-74k8.3 atm tmem109
